Compound: BENZYL FERULATE
Species: Homo sapiens
Database: Probes & Drugs

Targets (9):
- CA7 (carbonic anhydrase 7): biochemical pActivity 6.2
- CA9 (carbonic anhydrase 9): biochemical pActivity 5.99
- CA5A (carbonic anhydrase 5A): biochemical pActivity 6.06
- CA5B (carbonic anhydrase 5B): biochemical pActivity 6.18
- CA13 (carbonic anhydrase 13): biochemical pActivity 6.03
- CA14 (carbonic anhydrase 14): biochemical pActivity 6.11
- CA4 (carbonic anhydrase 4): biochemical pActivity 4.4
- CA12 (carbonic anhydrase 12): biochemical pActivity 5.05
- CA6 (carbonic anhydrase 6): biochemical pActivity 6.38
